GO term: FHF complex
Organism: Bos taurus
Source: Gene Ontology annotations
Aspect: cellular component
Evidence codes: IBA biological aspect of ancestor; IEA electronic annotation; ISS sequence or structural similarity
A protein complex that is composed of AKTIP/FTS, FAM160A2/p107FHIP, and one or more members of the Hook family of proteins, HOOK1, HOOK2, and HOOK3. The complex is thought to promote vesicle trafficking and/or fusion, and associates with the homotypic vesicular sorting complex (the HOPS complex).
Identifier: GO:0070695
Parent terms: is a protein-containing complex; part of cytoplasm

Genes annotated directly (5):
- AKTIP (AKT interacting protein): part of, IEA
- FHIP1B (FHF complex subunit HOOK interacting protein 1B): part of, ISS; IBA
- HOOK1 (hook microtubule tethering protein 1): part of, IEA
- HOOK2 (hook microtubule tethering protein 2): part of, IEA
- HOOK3 (hook microtubule tethering protein 3): part of, ISS
